phosphoglycerate mutase activity
Caenorhabditis elegans, Gene Ontology annotations

Catalysis of the reaction: (2R)-2-phosphoglycerate = (2R)-3-phosphoglycerate.

Identifier: GO:0004619
Synonyms: PGM
Parent terms: is a intramolecular phosphotransferase activity
Aspect: molecular function
Evidence codes: EXP inferred from experiment; IBA biological aspect of ancestor; IDA direct assay; IEA electronic annotation

Genes annotated directly (1):
- ipgm-1 (2,3-bisphosphoglycerate-independent phosphoglycerate mutase): enables, IDA PMID:15234973; EXP PMID:17897734; IEA; IBA
